Organism: Homo sapiens
Source: Harmonizome dataset HMDB Metabolites of Enzymes
Set type: metabolite
Association: protein-metabolite associations by manual literature curation
Measurement: association by literature curation

Genes (34):
APOA1 APOA4 APOA5 APOB APOC3 APOE CD36 CEL CES1 CETP CPT1A CPT1B CPT2 DGAT1 DGAT2 LIPA LIPC LIPE LIPF LIPG LPL MGLL MOGAT1 MOGAT2 MOGAT3
MTTP P4HB PLB1 PNLIP PNLIPRP1 PNLIPRP2 PNPLA3 PNPLA4 SLC27A1

Gene list: TG(18:2(9Z,12Z)/20:3(5Z,8Z,11Z)/18:3(6Z,9Z,12Z))
Link: http://www.hmdb.ca/metabolites/HMDB52577
